# dendrite development

Organism: Xenopus laevis
Source: Gene Ontology annotations
Aspect: biological process
Evidence codes: ISS sequence or structural similarity

The process whose specific outcome is the progression of the dendrite over time, from its formation to the mature structure.

Genes annotated directly (1):
- app.L (amyloid beta precursor protein L homeolog): acts upstream of or within, ISS

Further genes annotated to more specific terms (3):
ephb1.S ctnna2.L abitram.S

Identifier: GO:0016358
Parent terms: is a neuron projection development; is a anatomical structure development
Child terms with annotated genes: dendrite morphogenesis (3); dendritic spine development (1)
